Organism: Danio rerio
Source: FishEnrichr library GO Molecular Function 2018
Set type: genes annotated to a Gene Ontology molecular function

Genes (82):
- wnt11 (wingless-type MMTV integration site family, member 11)
- pomcb (proopiomelanocortin b)
- wnt5a (wingless-type MMTV integration site family, member 5a)
- homer1b (homer scaffold protein 1b)
- pyya (peptide YYa)
- wnt10a (wingless-type MMTV integration site family, member 10a)
- rspo1 (R-spondin 1)
- gnao1b (G protein subunit alpha o1b)
- gnas (GNAS complex locus)
- wnt7ba (wingless-type MMTV integration site family, member 7Ba)
- gnal2 (guanine nucleotide binding protein (G protein), alpha activating activity polypeptide, olfactory type 2)
- npy (neuropeptide Y)
- gna14a (G protein subunit alpha 14a)
- pdyn (prodynorphin)
- gna15.3 (G protein subunit alpha 15, tandem duplicate 3)
- wnt10b (wingless-type MMTV integration site family, member 10b)
- gna11b (G protein subunit alpha 11b)
- gnai2b (G protein subunit alpha i2b)
- dvl3a (dishevelled segment polarity protein 3a)
- gnaia (guanine nucleotide binding protein (G protein), alpha inhibiting activity polypeptide a)
- prok1 (prokineticin 1)
- insl5a (insulin like 5a)
- gna11a (G protein subunit alpha 11a)
- pomca (proopiomelanocortin a)
- rln3a (relaxin 3a)
- pth1a (parathyroid hormone 1a)
- dvl2 (dishevelled segment polarity protein 2)
- wnt9b (wingless-type MMTV integration site family, member 9B)
- wnt3 (wingless-type MMTV integration site family, member 3)
- si:ch211-207c7
- wnt2 (wingless-type MMTV integration site family member 2)
- kiss1 (KiSS-1 metastasis suppressor)
- gnai3 (G protein subunit alpha i3)
- gna14 (G protein subunit alpha 14)
- dvl1b (dishevelled segment polarity protein 1b)
- rln1 (relaxin 1)
- wnt6b (wingless-type MMTV integration site family, member 6b)
- znrf3 (zinc and ring finger 3)
- wnt4 (wingless-type MMTV integration site family, member 4)
- pth1b (parathyroid hormone 1b)
- rspo2 (R-spondin 2)
- gnaz (G protein subunit alpha z)
- gcgb (glucagon b)
- gna13b (G protein subunit alpha 13b)
- wnt3a (wingless-type MMTV integration site family, member 3A)
- wnt7aa (wingless-type MMTV integration site family, member 7Aa)
- ada2a (adenosine deaminase 2a)
- insl3 (insulin like 3)
- gcga (glucagon a)
- LOC100330028 (homer protein homolog 3)
- gnal (G protein subunit alpha L)
- wnt5b (wingless-type MMTV integration site family, member 5b)
- wnt8a (wingless-type MMTV integration site family, member 8a)
- gna13a (G protein subunit alpha 13a)
- insl5b (insulin like 5b)
- wnt8b (wingless-type MMTV integration site family, member 8b)
- gnat2 (G protein subunit alpha transducin 2)
- gnao1a (G protein subunit alpha o1a)
- rspo3 (R-spondin 3)
- wnt6a (wingless-type MMTV integration site family, member 6a)
- wnt4b (wingless-type MMTV integration site family, member 4b)
- gnav1 (guanine nucleotide binding protein (G protein) alpha v1)
- dvl3
- ucn3l (urocortin 3, like)
- gip (gastric inhibitory polypeptide)
- wnt2ba (wingless-type MMTV integration site family, member 2Ba)
- LOC568110
- gna12a (G protein subunit alpha 12a)
- wnt7bb (wingless-type MMTV integration site family, member 7Bb)
- prok2 (prokineticin 2)
- gnai2a (G protein subunit alpha i2a)
- gnat1 (G protein subunit alpha transducin 1)
- mlnl (motilin-like)
- wnt2bb (wingless-type MMTV integration site family, member 2Bb)
- wnt1 (wingless-type MMTV integration site family, member 1)
- psmc5 (proteasome 26S subunit, ATPase 5)
- pyyb (peptide YYb)
- npffl (neuropeptide FF-amide peptide precursor like)
- gnaq (G protein subunit alpha q)
- wnt16 (wingless-type MMTV integration site family, member 16)
- wnt9a (wingless-type MMTV integration site family, member 9A)
- gnai1 (G protein subunit alpha i1)

Set: G-protein coupled receptor binding (GO:0001664)
